Perinuclear endoplasmic reticulum
Homo sapiens, Enrichr library Jensen COMPARTMENTS

Set type: proteins located in a subcellular compartment
Resource: http://compartments.jensenlab.org/

Genes (11):
GDPD5, ADAM10, SYT6, BCAP31, PIK3R1, OSBPL3, OSBPL7, TRIM13, CAPN2, CYBA, OSBPL6
